Organism: Homo sapiens
Source: Human Protein Atlas

Genes (117):
SAE1, AFMID, INTS1, ENSG00000286098, C19orf25, PXT1, RRBP1, KCTD5, ZNF143, TRPM4, POLH, ZSCAN5C, ABHD8, ALDH16A1, IKBKG, HEXIM1, FBF1, GPATCH3, ZNF2, ARHGEF16, BATF2, ENDOV, TAF6L, FOXRED1, CSRNP2,
RABEPK, ENSG00000249319, H4C16, PFKL, AARS2, SPSB2, SENP8, OR9Q2, LLGL2, NUTM2E, TCTA, CNGA4, CCNE2, RAB26, NAPA, CPSF1, TLCD1, H2BC15, LURAP1L, TRAF2, IRF3, AP5Z1, TUBA1C, ZNF79, ZNF821,
UCP1, MPDU1, ZNF526, H4C15, H2BC6, MAMDC4, RIPK1, UGDH, CDK16, NARF, TRIM3, AP3M1, DNAJB11, AP4M1, WDCP, ACKR2, MED29, CHCHD7, C1orf35, SQSTM1, ATRIP, TP53, ZC3H4, RASL11A, SELENOI,
ZSWIM3, CSKMT, MATN1, LONP1, CATSPERG, KHDC4, BRAT1, DALRD3, ZBTB5, ENSG00000282988, ZNF425, FAM161B, NUDT2, KMT5C, H4C8, SLC16A13, REX1BD, GOT1, THSD8, RABL6, H2BC5, AHCY, FBXL8, H2BC18, CROCC,
ZNF335, IBA57, MTO1, RTKN, KYAT1, CCDC12, E4F1, MAD2L1BP, MBD3L3, GCNT1, H3C12, AARS1, IRGQ, TBCCD1, ASL, TEDC1, ETFBKMT

Gene class: Single cell expression cluster 65: Non-specific - Cell growth & division
